Phenotype: resistance to chemicals: decreased (itraconazole)
Species: Saccharomyces cerevisiae S288C
Database: Saccharomyces Genome Database phenotype annotations
Parent terms: is a resistance to chemicals: decreased

Genes whose perturbation gives this phenotype (4):
- DAP1 (Dap1p): null, classical genetics PMID:12684380; null, classical genetics PMID:17954932
- SRO9 (Sro9p): null, classical genetics PMID:33797855
- TPO3 (spermine transporter): null, classical genetics PMID:24576949
- ARV1 (sterol homeostasis protein ARV1): null, classical genetics, hypersusceptible PMID:32678853; reduction of function, classical genetics, hypersusceptible PMID:32678853
